Organism: Drosophila melanogaster
Source: Alliance of Genome Resources curated wild-type expression

Genes expressed here (2):
- dysf (dysfusion): (embryonic stage 14, immunohistochemistry) PMID:12897136; (embryonic stage 13, RNA in situ) PMID:12897136
- heca (headcase): (embryonic stage, immunohistochemistry) PMID:9531534

Structure: embryonic/larval ventral tracheal anastomosis
Tracheal node that connects the left and right ganglionic branches of an embryonic/larval tracheal metamere. Only 3 pairs of ganglionic branches are joined at the midline by a ventral anastomosis: ganglionic branches 0, 1 and 2. Forms during embryonic stage 16.
Identifier: FBbt:00000336
Synonyms: larval tracheal ventral commissure; larval ventral anastomosis
Parent terms: is a embryonic/larval tracheal section; is a tracheal node
